Organism: Mus musculus
Source: Enrichr library MGI Mammalian Phenotype Level 4 2024
Set type: genes associated with a phenotype
Resource: http://www.informatics.jax.org/

Genes (185):
Slc30a9, Ddx11, Lin9, Pnpla6, Fgf10, Ift172, Mdm4, Apex1, Sinhcaf, Ooep, Supv3l1, Hnf4a, Mthfd2, Shroom3, Arpp19, Atp6ap1, Xrcc3, Cc2d2a, Mre11a, Med24, Nr5a2, Usp8, Mrpl41, Hemk2, Yap1,
Arhgef7, Taf13, WASH2P, Ppp2ca, Prdm1, Trim59, Otx2, Ddx6, Apob, Lefty2, Phactr4, Rdh10, Acvr1, Apc, Xist, Rint1, Hhex, Mycn, Axin1, Rangap1, Itgb1, Rasa3, Shh, Frem2, Ctdp1,
Alg10, Slc2a1, Shb, Sacm1l, Rack1, Fgf3, Alg6, Fen1, Flt1, Dgcr8, Chd1, Kdm6a, Pole4, Haao, Pten, Mecr, Pdpk1, Smad5, Vangl2, Kifbp, Prune1, Rlim, Ppp6c, Wdr35, Upf1,
Lfng, Fgfr2, Smad1, Arhgap35, Smo, Rb1, Gtf2i, Cdh1, Nup133, Ankmy2, Zeb2, Rgma, Wdhd1, Fgf4, Atad3a, Cpap, Slc39a4, Ncdn, Wtap, Ipo9, Smarca5, Slc39a1, Palb2, Bmp4, Usp7,
Rttn, Hinfp, Slc34a2, Samd1, Pitx2, Taf7, Fbxo5, Ankrd11, Bmper, Letm1, Pigq, L3mbtl2, Puf60, Ccdc198, Cyp26b1, Uqcc3, Tmed2, Brca2, Arc, Pou2f1, Hif1a, Hsd17b12, TP63, Hand1, Chmp5,
Dapk3, Nle1, Ccna2, Fbxl5, Glmn, Elof1, Eng, Opa1, Rad9a, Flrt3, Ssbp3, Padi6, Dicer1, Hira, Mtch2, Fgfr1, Zic3, Pofut2, Kat2a, Rad9b, T, Spring1, F3, Psmg1, Sestd1,
Foxo1, Mixl1, Gclc, Ptpn12, Dhx9, Por, Kif22, Kat8, Qki, Clspn, Nup98, Tmem70, Dnaaf2, Bub1b, Tsix, Ptk7, Ddc, Mettl3, Kmt2b, Csk, Slk, Slc25a1, Tln1, Kdr, Lpar4,
Ino80, Trp73, Tet1, Haus6, Tpx2, Axin2, Nr6a1, B9d1, Cfap276, Phgdh

Gene set: Abnormal Embryo Development MP:0001672
